Organism: Homo sapiens
Source: Enrichr library Orphanet Augmented 2021
Set type: genes associated with a disease
Resource: http://www.orphadata.org/

Genes (101):
MMP14, JAG1, GNA11, MDFI, PXDC1, CD151, NBL1, LTBP4, SORBS3, GIPC1, SEMA3F, SERPINH1, TEAD2, ZNF219, FBLIM1, NXN, S100A16, CAPN1, GAS6, ADAMTS7, FZD8, PYGB, HSPG2, NR2F6, PLCB3,
PTGFRN, MARVELD1, CNOT12, SH3GL1, KIRREL1, TAX1BP3, NIBAN2, ZNF358, COL4A1, GPC1, CDC42EP5, EPHB3, EFNB1, LZTS2, SHB, RRAS, HYAL2, DOK4, MYO1C, MDK, BOK, ZNF205, SERINC2, EPHA2, TRIP10,
GNG12, MEX3D, PLXNB2, EFNB2, MFAP2, SDC1, ADAMTS15, CARD10, AGRN, MGAT4B, SH3BP4, LAMB2, NECTIN2, DAB2IP, CASKIN2, SMTN, DAPK3, PHETA1, SIX5, B4GALT2, ZDHHC1, P4HB, TRAF7, SNAI2, LRP5,
CDC42EP1, SNX33, UNC5B, COL4A2, NYNRIN, RHOC, RHBDF1, SNX7, EPHB4, COL6A1, SYDE1, SELENON, TEAD3, CEP170B, MMP15, SRC, CDR2L, FAM234A, GPR153, TSPAN9, BMP1, TBC1D16, MMP2, SH3PXD2B, JUP,
LOXL1

Gene set: Craniofrontonasal dysplasia ORPHA:1520
